# breast benign neoplasm

Organism: Homo sapiens
Source: Harmonizome dataset DISEASES Text-mining Gene-Disease Association Evidence Scores
Set type: disease
Association: gene-disease associations from automated text-mining of biomedical literature
Measurement: association by text-mining

Genes (189):
PGR, ESR1, ERBB2, CD34, TP53, HERC4, SYNJ2BP, NAA15, KRT15, PCNA, KRT14, NUCKS1, KRT8, RASSF8, MKI67, KDM4A, PIP, RASSF1, MED19, KRT31, ESR2, F8, DOCK4, ACVR1C, KRT7,
KRT5, AR, RHEB, RAB27B, PRL, USP22, HIC1, EGFR, ST14, GREM2, SLC5A5, SNCG, EFNA3, PZP, LAMA5, WEE1, CLDN6, FSTL3, PELP1, MMP2, RPS6KB2, A1BG, PAK4, PLVAP, CALR,
NMU, MIB1, HDAC1, AMHR2, VASH1, PYM1, GRIK4, DIO1, MFGE8, RARB, FAP, DDX53, CSH1, KDR, DIRAS3, ACTA1, FST, PARVA, H4C5, H4C6, H4C15, H4C11, H4C4, H4C3, H4C8,
H4C1, H4C2, H4C9, H4C12, H4C14, H4C16, H4C13, CSH2, MOGS, AOC3, RUNX3, SMUG1, FANCB, BRCA2, MYC, SEMG1, HRG, MATN1, IFITM1, PPP3R1, FLAD1, NEK8, GGH, PPP1CC, CD44,
TPM2, RAP1A, FASLG, GHR, SLC2A1, CTSD, TP73, ROBO1, RBP1, AGO2, CHMP2A, TNFRSF10A, HBA1, PPT1, KITLG, FGF1, MED12, PLG, SLC4A4, HBA2, SULT1E1, S100A10, CFL1, ADGRV1, TGFA,
PPP1CA, AOC2, BRCA1, CCND2, G6PD, SYK, HMGA2, ALPG, ALPP, ALPL, PTGS2, IDH2, TGFB1, ACP3, PPP2CA, CCND1, TIMP3, MUC1, SPP1, NGFR, FN1, HSD17B1, TPM1, CXXC1, HK1,
MIR21, VEGFA, TAP1, MYCL, CD68, BCS1L, SRY, PTEN, SERPINF2, TRH, SYP, CMA1, LAX1, CALD1, IFNG, PMS2, PRKDC, LALBA, H2AX, DES, WT1, CDKN2A, KLK3, POMC, CHGA,
CD72, SRSF1, FGFR1, PLAT, ITGA2, IGF2, IDH1, EFNB2, AHR, GFAP, MGAT4C, KCNAB2, NR3C1, PRRC2A
